Organism: Homo sapiens
Source: Enrichr library DSigDB
Set type: genes related to a drug: targets, kinase assay hits, perturbation signatures and literature links
Resource: http://tanlab.ucdenver.edu/DSigDB/DSigDBv1.0/

Genes (31):
- APEX1 (apurinic/apyrimidinic endodeoxyribonuclease 1)
- APOBEC3F (apolipoprotein B mRNA editing enzyme catalytic subunit 3F)
- APOBEC3G (apolipoprotein B mRNA editing enzyme catalytic subunit 3G)
- AVPR1A (arginine vasopressin receptor 1A)
- BCL2L1 (BCL2 like 1)
- CCNA2 (cyclin A2)
- CDK2 (cyclin dependent kinase 2)
- CRHBP (corticotropin releasing hormone binding protein)
- CRHR2 (corticotropin releasing hormone receptor 2)
- CYP1A2 (cytochrome P450 family 1 subfamily A member 2)
- CYP2C19 (cytochrome P450 family 2 subfamily C member 19)
- CYP2C9 (cytochrome P450 family 2 subfamily C member 9)
- CYP3A4 (cytochrome P450 family 3 subfamily A member 4)
- DRD1 (dopamine receptor D1)
- GPR183 (G protein-coupled receptor 183)
- GSK3A (glycogen synthase kinase 3 alpha)
- GSK3B (glycogen synthase kinase 3 beta)
- HCRTR1 (hypocretin receptor 1)
- HTT (huntingtin)
- IDE (insulin degrading enzyme)
- KCNH2 (potassium voltage-gated channel subfamily H member 2)
- OXTR (oxytocin receptor)
- PAX8 (paired box 8)
- PCNA (proliferating cell nuclear antigen)
- PTGER2 (prostaglandin E receptor 2)
- TDP1 (tyrosyl-DNA phosphodiesterase 1)
- TNNC1 (troponin C1, slow skeletal and cardiac type)
- TNNI3 (troponin I3, cardiac type)
- TNNT2 (troponin T2, cardiac type)
- TRHR (thyrotropin releasing hormone receptor)
- USP1 (ubiquitin specific peptidase 1)

Set: SB 216763 TTD 00010836
